trunk mesoderm (part 1 of 3)
Drosophila melanogaster, Alliance of Genome Resources curated wild-type expression

Region of mesoderm of that forms a layer interior to the ectoderm of the germ band (Campos-Ortega and Hartenstein, 1997). Following its invagination during ventral furrow formation in stages 6 and 7, it remains a coherent structure with no morphologically apparent subdivisions, apart from transient metamery during stage 9, until stage 11 (Campos-Ortega and Hartenstein, 1997). Its cells divide following invagination and it loses its epithelial integrity, forming a monolayer of cuboidal cells by stage 9 (Campos-Ortega and Hartenstein, 1997). A further division happens during stage 10 leading to two distinct layers by stage 11 (Campos-Ortega and Hartenstein, 1997).

Identifier: FBbt:00000128
Synonyms: mesoderm of the germ layer
Parent terms: is a developing embryonic structure; is a primordium; part of germ band; part of mesoderm
Child terms with annotated genes: somatic trunk mesoderm (75); visceral trunk mesoderm (132); cardiogenic mesoderm (71)

Genes expressed here (992):
- CG1463: (embryonic stage 8, RNA in situ); (embryonic stage 7, RNA in situ); 4 more
- Sdc (Syndecan): (embryonic stage 9, RNA in situ); (embryonic stage 10, RNA in situ); 4 more
- PDCD-5: (embryonic stage 12, RNA in situ); (embryonic stage 11, RNA in situ)
- eIF3j: (embryonic stage 7, RNA in situ); (embryonic stage 9, RNA in situ); 4 more
- scat: (embryonic stage 9, RNA in situ); (embryonic stage 10, RNA in situ)
- Tsp96F (Tetraspanin 96F): (embryonic stage 12, RNA in situ); (embryonic stage 11, RNA in situ)
- zuc (zucchini): (embryonic stage 10, RNA in situ); (embryonic stage 7, RNA in situ); 4 more
- CG44838: (embryonic stage 12, RNA in situ); (embryonic stage 11, RNA in situ); 4 more
- CG12391: (embryonic stage 8, RNA in situ); (embryonic stage 7, RNA in situ); 4 more
- car: (embryonic stage 10, RNA in situ); (embryonic stage 12, RNA in situ); 2 more
- Chrac-16 (Chromatin accessibility complex 16kD protein): (embryonic stage 12, RNA in situ); (embryonic stage 11, RNA in situ); 4 more
- dco: (embryonic stage 10, RNA in situ); (embryonic stage 9, RNA in situ)
- cathD: (embryonic stage 9, RNA in situ); (embryonic stage 7, RNA in situ); 2 more
- path: (embryonic stage 9, RNA in situ); (embryonic stage 7, RNA in situ); 4 more
- CG11267: (embryonic stage 12, RNA in situ); (embryonic stage 11, RNA in situ)
- pit: (embryonic stage 7, RNA in situ); (embryonic stage 9, RNA in situ); 4 more
- tmod: (embryonic stage 7, RNA in situ); (embryonic stage 9, RNA in situ); 2 more
- ara: (embryonic stage 11, immunohistochemistry) PMID:21811416; (embryonic stage 8, RNA in situ); 1 more
- CG8010: (embryonic stage 11, RNA in situ); (embryonic stage 12, RNA in situ)
- CG12128: (embryonic stage 8, RNA in situ); (embryonic stage 11, RNA in situ); 4 more
- CG10979: (embryonic stage 12, RNA in situ); (embryonic stage 11, RNA in situ)
- betaTub60D: (embryonic stage 11, RNA in situ); (embryonic stage 12, RNA in situ); 2 more
- CG32176: (embryonic stage 11, RNA in situ); (embryonic stage 9, RNA in situ); 2 more
- Pdhb: (embryonic stage 12, RNA in situ); (embryonic stage 11, RNA in situ)
- l(2)09851 (lethal (2) 09851): (embryonic stage 7, RNA in situ); (embryonic stage 11, RNA in situ); 4 more
- Mondo (mondo): (embryonic stage 10, RNA in situ); (embryonic stage 9, RNA in situ); 2 more
- Prosbeta3: (embryonic stage 8, RNA in situ); (embryonic stage 7, RNA in situ); 2 more
- CG5885 (uncharacterized protein): (embryonic stage 12, RNA in situ); (embryonic stage 11, RNA in situ)
- snRNP-U1-C: (embryonic stage 11, RNA in situ); (embryonic stage 10, RNA in situ); 4 more
- Rpt5: (embryonic stage 11, RNA in situ); (embryonic stage 10, RNA in situ); 2 more
- hth: (embryonic stage 8, RNA in situ); (embryonic stage 7, RNA in situ); 2 more
- mge: (embryonic stage 12, RNA in situ); (embryonic stage 10, RNA in situ); 2 more
- Gcn5: (embryonic stage 9, RNA in situ); (embryonic stage 8, RNA in situ); 2 more
- CG7800: (embryonic stage 7, RNA in situ); (embryonic stage 11, RNA in situ); 4 more
- larp: (embryonic stage 7, RNA in situ); (embryonic stage 11, RNA in situ) PMID:10878606; 12 more
- puml: (embryonic stage 9, RNA in situ); (embryonic stage 10, RNA in situ)
- CG31463: (embryonic stage 12, RNA in situ); (embryonic stage 11, RNA in situ)
- Cth: (embryonic stage 8, RNA in situ); (embryonic stage 7, RNA in situ); 2 more
- CG12608: (embryonic stage 10, RNA in situ); (embryonic stage 7, RNA in situ); 2 more
- slp1: (embryonic stage 10, RNA in situ); (embryonic stage 7, RNA in situ); 2 more
- CG1273: (embryonic stage 12, RNA in situ); (embryonic stage 11, RNA in situ)
- Gen: (embryonic stage 9, RNA in situ); (embryonic stage 7, RNA in situ); 2 more
- UQCR-6.4: (embryonic stage 11, RNA in situ); (embryonic stage 12, RNA in situ)
- dmrt11E: (embryonic stage 9, RNA in situ); (embryonic stage 11, RNA in situ); 2 more
- TP53INP: (embryonic stage 10, RNA in situ); (embryonic stage 12, RNA in situ); 2 more
- CG32486: (embryonic stage 9, RNA in situ); (embryonic stage 8, RNA in situ); 2 more
- atl: (embryonic stage 9, RNA in situ); (embryonic stage 12, RNA in situ); 2 more
- prg (piragua): (embryonic stage 9, RNA in situ); (embryonic stage 12, RNA in situ); 2 more
- Aplip1: (embryonic stage 12, RNA in situ); (embryonic stage 11, RNA in situ)
- frj: (embryonic stage 7, RNA in situ); (embryonic stage 8, RNA in situ)
- phu: (embryonic stage 9, RNA in situ); (embryonic stage 10, RNA in situ)
- fus (fusilli): (embryonic stage 9, RNA in situ); (embryonic stage 10, RNA in situ)
- asf1: (embryonic stage 10, RNA in situ); (embryonic stage 9, RNA in situ); 2 more
- Ptp61F: (embryonic stage 11, RNA in situ); (embryonic stage 9, RNA in situ); 2 more
- Noc3: (embryonic stage 12, RNA in situ); (embryonic stage 11, RNA in situ); 2 more
- Uvrag: (embryonic stage 8, RNA in situ); (embryonic stage 7, RNA in situ); 2 more
- PpD3 (Protein phosphatase D3): (embryonic stage 11, RNA in situ); (embryonic stage 12, RNA in situ)
- csul: (embryonic stage 12, RNA in situ); (embryonic stage 10, RNA in situ); 2 more
- Sox14: (embryonic stage 11, RNA in situ); (embryonic stage 12, RNA in situ)
- Asph: (embryonic stage 7, RNA in situ); (embryonic stage 10, RNA in situ); 2 more
- orion: (embryonic stage 9, RNA in situ); (embryonic stage 12, RNA in situ); 4 more
- CG8067: (embryonic stage 12, RNA in situ); (embryonic stage 8, RNA in situ); 4 more
- wntD: (embryonic stage 8, RNA in situ); (embryonic stage 7, RNA in situ)
- Gli: (embryonic stage 12, RNA in situ); (embryonic stage 9, RNA in situ); 2 more
- COX5B: (embryonic stage 10, RNA in situ); (embryonic stage 7, RNA in situ); 4 more
- CG10286: (embryonic stage 11, RNA in situ); (embryonic stage 10, RNA in situ); 2 more
- kermit: (embryonic stage 8, RNA in situ); (embryonic stage 7, RNA in situ)
- Alh: (embryonic stage 8, RNA in situ); (embryonic stage 7, RNA in situ)
- CG12730: (embryonic stage 9, RNA in situ); (embryonic stage 7, RNA in situ); 2 more
- glob1: (embryonic stage 9, RNA in situ); (embryonic stage 8, RNA in situ); 2 more
- CG5800: (embryonic stage 11, RNA in situ); (embryonic stage 12, RNA in situ); 4 more
- CG13185: (embryonic stage 12, RNA in situ); (embryonic stage 11, RNA in situ)
- pdgy: (embryonic stage 7, RNA in situ); (embryonic stage 8, RNA in situ)
- CG1671 (uncharacterized protein): (embryonic stage 11, RNA in situ); (embryonic stage 9, RNA in situ); 2 more
- CG11696: (embryonic stage 7, RNA in situ); (embryonic stage 8, RNA in situ); 2 more
- CG8611: (embryonic stage 10, RNA in situ); (embryonic stage 12, RNA in situ); 2 more
- RpL3: (embryonic stage 11, RNA in situ); (embryonic stage 12, RNA in situ)
- CG11007 (uncharacterized protein): (embryonic stage 9, RNA in situ); (embryonic stage 10, RNA in situ); 4 more
- SelR (Selenoprotein R): (embryonic stage 7, RNA in situ); (embryonic stage 8, RNA in situ); 2 more
- CG13607: (embryonic stage 8, RNA in situ); (embryonic stage 7, RNA in situ)
- Actn: (embryonic stage 9, RNA in situ); (embryonic stage 10, RNA in situ); 2 more
- noc: (embryonic stage 12, RNA in situ); (embryonic stage 9, RNA in situ); 2 more
- Snr1: (embryonic stage 9, RNA in situ); (embryonic stage 8, RNA in situ); 2 more
- ND-42: (embryonic stage 7, RNA in situ); (embryonic stage 10, RNA in situ); 4 more
- TfIIA-S: (embryonic stage 10, RNA in situ); (embryonic stage 9, RNA in situ)
- koi (klaroid): (embryonic stage 11, RNA in situ); (embryonic stage 10, RNA in situ); 4 more
- CG4364: (embryonic stage 11, RNA in situ); (embryonic stage 12, RNA in situ)
- CG11241 (uncharacterized protein): (embryonic stage 10, RNA in situ); (embryonic stage 9, RNA in situ)
- ACOX1: (embryonic stage 12, RNA in situ); (embryonic stage 11, RNA in situ)
- CG42232: (embryonic stage 7, RNA in situ); (embryonic stage 8, RNA in situ); 2 more
- hid: (embryonic stage 7, RNA in situ); (embryonic stage 9, RNA in situ); 2 more
- LanA: (embryonic stage 9, RNA in situ); (embryonic stage 11, RNA in situ); 2 more
- hfw: (embryonic stage 12, RNA in situ); (embryonic stage 11, RNA in situ)
- LSm-4: (embryonic stage 9, RNA in situ); (embryonic stage 10, RNA in situ)
- Dr: (embryonic stage 9, RNA in situ); (embryonic stage 7, RNA in situ); 2 more
- Prp6: (embryonic stage 9, RNA in situ); (embryonic stage 10, RNA in situ)
- TM9SF2: (embryonic stage 10, RNA in situ); (embryonic stage 9, RNA in situ)
- wgn: (embryonic stage 7, RNA in situ); (embryonic stage 8, RNA in situ); 2 more
- Brd7-9: (embryonic stage 8, RNA in situ); (embryonic stage 10, RNA in situ); 4 more
- Rab2: (embryonic stage 9, RNA in situ); (embryonic stage 10, RNA in situ); 2 more
- eIF2D: (embryonic stage 11, RNA in situ); (embryonic stage 12, RNA in situ)
- CG9330: (embryonic stage 10, RNA in situ); (embryonic stage 8, RNA in situ); 4 more
- sprt: (embryonic stage 9, RNA in situ); (embryonic stage 7, RNA in situ); 2 more
- CG12091: (embryonic stage 9, RNA in situ); (embryonic stage 12, RNA in situ); 2 more
- Ost48: (embryonic stage 10, RNA in situ); (embryonic stage 11, RNA in situ); 4 more
- CBP: (embryonic stage 8, RNA in situ); (embryonic stage 7, RNA in situ)
- chk: (embryonic stage 12, RNA in situ); (embryonic stage 11, RNA in situ)
- ReepA: (embryonic stage 10, RNA in situ); (embryonic stage 8, RNA in situ); 2 more
- cmb: (embryonic stage 7, RNA in situ); (embryonic stage 9, RNA in situ); 2 more
- Rbf2: (embryonic stage 10, RNA in situ); (embryonic stage 9, RNA in situ)
- CG13126: (embryonic stage 8, RNA in situ); (embryonic stage 7, RNA in situ); 2 more
- Sf3a2: (embryonic stage 9, RNA in situ); (embryonic stage 10, RNA in situ)
- mRpS17 (mitochondrial ribosomal protein S17): (embryonic stage 11, RNA in situ); (embryonic stage 12, RNA in situ)
- Sec24CD: (embryonic stage 9, RNA in situ); (embryonic stage 12, RNA in situ); 2 more
- CG10171: (embryonic stage 7, RNA in situ); (embryonic stage 8, RNA in situ)
- CG10428: (embryonic stage 12, RNA in situ); (embryonic stage 11, RNA in situ)
- GstS1 (Glutathione S transferase S1): (embryonic stage 7, RNA in situ); (embryonic stage 8, RNA in situ); 2 more
- Nxt1: (embryonic stage 9, RNA in situ); (embryonic stage 12, RNA in situ); 2 more
- SP1173: (embryonic stage 11, RNA in situ); (embryonic stage 12, RNA in situ)
- Nacalpha: (embryonic stage 11, RNA in situ); (embryonic stage 12, RNA in situ)
- TFAM: (embryonic stage 8, RNA in situ); (embryonic stage 7, RNA in situ); 4 more
- Galphaq: (embryonic stage 9, RNA in situ); (embryonic stage 10, RNA in situ)
- CG6398: (embryonic stage 9, RNA in situ); (embryonic stage 10, RNA in situ); 2 more
- jing: (embryonic stage 11, RNA in situ); (embryonic stage 9, RNA in situ); 2 more
- mRpL48: (embryonic stage 12, RNA in situ); (embryonic stage 9, RNA in situ); 2 more
- Fer1HCH: (embryonic stage 9, RNA in situ); (embryonic stage 7, RNA in situ); 2 more
- exd: (embryonic stage 8, RNA in situ); (embryonic stage 7, RNA in situ); 4 more
- CCT6: (embryonic stage 9, RNA in situ); (embryonic stage 7, RNA in situ); 4 more
- CG1910: (embryonic stage 12, RNA in situ); (embryonic stage 11, RNA in situ)
- Atg18a: (embryonic stage 8, RNA in situ); (embryonic stage 7, RNA in situ)
- bard: (embryonic stage 8, RNA in situ); (embryonic stage 7, RNA in situ)
- Arpc1 (Actin-related protein 2/3 complex, subunit 1): (embryonic stage 11, RNA in situ); (embryonic stage 8, RNA in situ); 4 more
- CG3224: (embryonic stage 12, RNA in situ); (embryonic stage 11, RNA in situ)
- twr: (embryonic stage 10, RNA in situ); (embryonic stage 8, RNA in situ); 2 more
- htl: (embryonic stage 10, RNA in situ); (embryonic stage 8, RNA in situ); 2 more
- Dph2: (embryonic stage 7, RNA in situ); (embryonic stage 8, RNA in situ); 4 more
- CG4069: (embryonic stage 12, RNA in situ); (embryonic stage 11, RNA in situ)
- Smg5: (embryonic stage 11, RNA in situ); (embryonic stage 12, RNA in situ)
- Nle: (embryonic stage 11, RNA in situ); (embryonic stage 12, RNA in situ)
- mRpL9: (embryonic stage 12, RNA in situ); (embryonic stage 11, RNA in situ); 2 more
- mRpL24: (embryonic stage 11, RNA in situ); (embryonic stage 12, RNA in situ)
- Kdm4A: (embryonic stage 7, RNA in situ); (embryonic stage 8, RNA in situ)
- elm: (embryonic stage 10, RNA in situ); (embryonic stage 7, RNA in situ); 4 more
- RapGAP1: (embryonic stage 8, RNA in situ); (embryonic stage 12, RNA in situ); 4 more
- Glys: (embryonic stage 8, RNA in situ); (embryonic stage 12, RNA in situ); 4 more
- Dred: (embryonic stage 12, RNA in situ); (embryonic stage 11, RNA in situ)
- CG9588: (embryonic stage 9, RNA in situ); (embryonic stage 11, RNA in situ); 4 more
- Gar1 (Gar1 ribonucleoprotein): (embryonic stage 11, RNA in situ); (embryonic stage 12, RNA in situ)
- ath (athos): (embryonic stage 11, RNA in situ); (embryonic stage 10, RNA in situ); 2 more
- Idh3b: (embryonic stage 12, RNA in situ); (embryonic stage 11, RNA in situ)
- CG12773: (embryonic stage 7, RNA in situ); (embryonic stage 8, RNA in situ)
- Sema5c: (embryonic stage 12, RNA in situ); (embryonic stage 11, RNA in situ)
- Rho1: (embryonic stage 7, RNA in situ); (embryonic stage 11, RNA in situ); 4 more
- Tom70: (embryonic stage 12, RNA in situ); (embryonic stage 11, RNA in situ)
- CG17752: (embryonic stage 12, RNA in situ); (embryonic stage 11, RNA in situ)
- CG5002: (embryonic stage 9, RNA in situ); (embryonic stage 10, RNA in situ)
- ND-18 (NADH dehydrogenase (ubiquinone) 18 kDa subunit): (embryonic stage 11, RNA in situ); (embryonic stage 12, RNA in situ)
- Keap1: (embryonic stage 7, RNA in situ); (embryonic stage 10, RNA in situ); 2 more
- Polr1E: (embryonic stage 10, RNA in situ); (embryonic stage 8, RNA in situ); 4 more
- Nup35: (embryonic stage 12, RNA in situ); (embryonic stage 10, RNA in situ); 4 more
- CG18766: (embryonic stage 12, RNA in situ); (embryonic stage 9, RNA in situ); 2 more
- Ssdp: (embryonic stage 9, RNA in situ); (embryonic stage 8, RNA in situ); 2 more
- Cpsf100: (embryonic stage 10, RNA in situ); (embryonic stage 12, RNA in situ); 4 more
- CG31937: (embryonic stage 7, RNA in situ); (embryonic stage 12, RNA in situ); 4 more
- Polr2E: (embryonic stage 11, RNA in situ); (embryonic stage 10, RNA in situ); 2 more
- Mulk: (embryonic stage 12, RNA in situ); (embryonic stage 11, RNA in situ)
- CycA: (embryonic stage 7, RNA in situ); (embryonic stage 12, RNA in situ); 4 more
- CG10984: (embryonic stage 11, RNA in situ); (embryonic stage 12, RNA in situ)
- alien: (embryonic stage 7, RNA in situ); (embryonic stage 10, RNA in situ); 2 more
- CG9933: (embryonic stage 7, RNA in situ); (embryonic stage 8, RNA in situ); 2 more
- SNCF: (embryonic stage 9, RNA in situ); (embryonic stage 8, RNA in situ); 2 more
- Sry-beta: (embryonic stage 8, RNA in situ); (embryonic stage 7, RNA in situ)
- RpLP0-like: (embryonic stage 12, RNA in situ); (embryonic stage 11, RNA in situ)
- Pitslre: (embryonic stage 11, RNA in situ); (embryonic stage 12, RNA in situ); 4 more
- CG14270: (embryonic stage 11, RNA in situ); (embryonic stage 12, RNA in situ)
- Polr1B: (embryonic stage 10, RNA in situ); (embryonic stage 9, RNA in situ); 2 more
- CG13220: (embryonic stage 11, RNA in situ); (embryonic stage 12, RNA in situ)
- CG17593 (uncharacterized protein): (embryonic stage 11, RNA in situ); (embryonic stage 10, RNA in situ); 2 more
- Neb-cGP: (embryonic stage 7, RNA in situ); (embryonic stage 11, RNA in situ); 4 more
- CG1620: (embryonic stage 10, RNA in situ); (embryonic stage 8, RNA in situ); 2 more
- Lint-O: (embryonic stage 9, RNA in situ); (embryonic stage 7, RNA in situ); 2 more
- Unc-115a: (embryonic stage 11, RNA in situ); (embryonic stage 9, RNA in situ); 2 more
- srl (spargel): (embryonic stage 9, RNA in situ); (embryonic stage 11, RNA in situ); 2 more
- ERp60 (Endoplasmic reticulum p60): (embryonic stage 11, RNA in situ); (embryonic stage 12, RNA in situ)
- ND-B14: (embryonic stage 11, RNA in situ); (embryonic stage 10, RNA in situ); 2 more
- ND-PDSW: (embryonic stage 7, RNA in situ); (embryonic stage 8, RNA in situ)
- Gem2: (embryonic stage 11, RNA in situ); (embryonic stage 7, RNA in situ); 4 more
- RhoGDI: (embryonic stage 7, RNA in situ); (embryonic stage 9, RNA in situ); 4 more
- CG3434: (embryonic stage 11, RNA in situ); (embryonic stage 12, RNA in situ)
- Chrac-14: (embryonic stage 10, RNA in situ); (embryonic stage 7, RNA in situ); 2 more
- yuri: (embryonic stage 12, RNA in situ); (embryonic stage 11, RNA in situ)
- CG3902: (embryonic stage 10, RNA in situ); (embryonic stage 9, RNA in situ)
- und: (embryonic stage 10, RNA in situ); (embryonic stage 9, RNA in situ); 4 more
- Raf: (embryonic stage 7, RNA in situ); (embryonic stage 9, RNA in situ); 2 more
- Spt: (embryonic stage 9, RNA in situ); (embryonic stage 12, RNA in situ); 2 more
- ltl: (embryonic stage 9, RNA in situ); (embryonic stage 10, RNA in situ); 4 more
- mask: (embryonic stage 10, RNA in situ); (embryonic stage 9, RNA in situ); 4 more
- snRNP-U1-70K: (embryonic stage 11, RNA in situ); (embryonic stage 12, RNA in situ)
- CG33099: (embryonic stage 10, RNA in situ); (embryonic stage 7, RNA in situ); 2 more
- abd-A: (embryonic stage 11, RNA in situ); (embryonic stage 9, RNA in situ); 4 more
- CG32344: (embryonic stage 12, RNA in situ); (embryonic stage 11, RNA in situ)
- eRF3 (eukaryotic translation release factor 3): (embryonic stage 12, RNA in situ); (embryonic stage 11, RNA in situ)
- mbc: (embryonic stage 12, RNA in situ); (embryonic stage 10, RNA in situ); 4 more
- RalGPS: (embryonic stage 10, RNA in situ); (embryonic stage 12, RNA in situ); 4 more
- RhoGAP19D: (embryonic stage 8, RNA in situ); (embryonic stage 7, RNA in situ); 2 more
- Ack-like (Activated Cdc42 kinase-like): (embryonic stage 9, RNA in situ); (embryonic stage 10, RNA in situ)
- CG6766 (uncharacterized protein): (embryonic stage 8, RNA in situ); (embryonic stage 9, RNA in situ); 4 more
- VhaAC45: (embryonic stage 12, RNA in situ); (embryonic stage 11, RNA in situ)
- Atu: (embryonic stage 8, RNA in situ); (embryonic stage 7, RNA in situ); 2 more
- CG7841: (embryonic stage 12, RNA in situ); (embryonic stage 11, RNA in situ)
- CD98hc: (embryonic stage 9, RNA in situ); (embryonic stage 11, RNA in situ); 2 more
- CG32982: (embryonic stage 9, RNA in situ); (embryonic stage 7, RNA in situ); 2 more
- Stt3B: (embryonic stage 12, RNA in situ); (embryonic stage 11, RNA in situ)
- Dera: (embryonic stage 12, RNA in situ); (embryonic stage 11, RNA in situ)
- wal (walrus): (embryonic stage 8, RNA in situ); (embryonic stage 10, RNA in situ); 2 more
- flr: (embryonic stage 9, RNA in situ); (embryonic stage 10, RNA in situ)
- ADD1: (embryonic stage 8, RNA in situ); (embryonic stage 7, RNA in situ)
- CG8526: (embryonic stage 7, RNA in situ); (embryonic stage 10, RNA in situ); 4 more
- Ubc2: (embryonic stage 8, RNA in situ); (embryonic stage 7, RNA in situ); 2 more
- Acadvl: (embryonic stage 10, RNA in situ); (embryonic stage 9, RNA in situ)
- eca (eclair): (embryonic stage 12, RNA in situ); (embryonic stage 11, RNA in situ)
- nclb: (embryonic stage 10, RNA in situ); (embryonic stage 7, RNA in situ); 4 more
- ScpX: (embryonic stage 11, RNA in situ); (embryonic stage 12, RNA in situ)
- NHP2: (embryonic stage 11, RNA in situ); (embryonic stage 10, RNA in situ); 2 more
- su(Hw): (embryonic stage 7, RNA in situ); (embryonic stage 8, RNA in situ); 4 more
- X11L: (embryonic stage 12, RNA in situ) PMID:16380111
- Nmt: (embryonic stage 10, RNA in situ); (embryonic stage 7, RNA in situ); 2 more
- CG31643: (embryonic stage 12, RNA in situ); (embryonic stage 11, RNA in situ)
- l(3)07882: (embryonic stage 11, RNA in situ); (embryonic stage 10, RNA in situ); 4 more
- LManII: (embryonic stage 12, RNA in situ); (embryonic stage 10, RNA in situ); 2 more
- Cdk1: (embryonic stage 10, RNA in situ); (embryonic stage 9, RNA in situ); 2 more
- drk: (embryonic stage 11, RNA in situ); (embryonic stage 10, RNA in situ); 4 more
- Rpn9: (embryonic stage 11, RNA in situ); (embryonic stage 9, RNA in situ); 2 more
- Rel (Relish): (embryonic stage 9, RNA in situ); (embryonic stage 12, RNA in situ); 4 more
- stumps: (embryonic stage 8, RNA in situ); (embryonic stage 7, RNA in situ); 2 more
- CG42724: (embryonic stage 9, RNA in situ); (embryonic stage 11, RNA in situ); 2 more
- Cyt-b5: (embryonic stage 8, RNA in situ); (embryonic stage 7, RNA in situ)
- wde: (embryonic stage 7, RNA in situ); (embryonic stage 8, RNA in situ)
- Mvk: (embryonic stage 12, RNA in situ); (embryonic stage 11, RNA in situ)
- RhoU (RhoU): (embryonic stage 8, RNA in situ); (embryonic stage 7, RNA in situ); 2 more
- PolD1: (embryonic stage 8, RNA in situ); (embryonic stage 7, RNA in situ)
- bonsai: (embryonic stage 8, RNA in situ); (embryonic stage 9, RNA in situ); 4 more
- Tfb5: (embryonic stage 9, RNA in situ); (embryonic stage 10, RNA in situ); 2 more
- DAAM: (embryonic stage 9, RNA in situ); (embryonic stage 8, RNA in situ); 4 more
- CG7970: (embryonic stage 10, RNA in situ); (embryonic stage 7, RNA in situ); 2 more
- CG32625: (embryonic stage 11, RNA in situ); (embryonic stage 7, RNA in situ); 4 more
- mRpS30: (embryonic stage 12, RNA in situ); (embryonic stage 11, RNA in situ); 2 more
- Catsup: (embryonic stage 10, RNA in situ); (embryonic stage 8, RNA in situ); 2 more
- spidey: (embryonic stage 12, RNA in situ); (embryonic stage 10, RNA in situ); 2 more
- drongo: (embryonic stage 8, RNA in situ); (embryonic stage 9, RNA in situ); 4 more
- TER94: (embryonic stage 7, RNA in situ); (embryonic stage 9, RNA in situ); 2 more
- nst: (embryonic stage 11, RNA in situ); (embryonic stage 8, RNA in situ); 4 more
- Ak2: (embryonic stage 11, RNA in situ); (embryonic stage 10, RNA in situ); 2 more
- Uba1: (embryonic stage 9, RNA in situ); (embryonic stage 7, RNA in situ); 2 more
- CG10702: (embryonic stage 10, RNA in situ); (embryonic stage 8, RNA in situ); 2 more
- CG31917: (embryonic stage 8, RNA in situ); (embryonic stage 7, RNA in situ); 2 more
- Cdc42: (embryonic stage 11, RNA in situ); (embryonic stage 12, RNA in situ)
- Acbp1: (embryonic stage 12, RNA in situ); (embryonic stage 11, RNA in situ)
- l(3)neo38 (lethal (3) neo38): (embryonic stage 11, RNA in situ); (embryonic stage 10, RNA in situ); 4 more
- CG31221: (embryonic stage 12, RNA in situ); (embryonic stage 11, RNA in situ)
- Vav: (embryonic stage 11, RNA in situ); (embryonic stage 9, RNA in situ); 4 more
- CG11811: (embryonic stage 12, RNA in situ); (embryonic stage 11, RNA in situ)
- Cog4: (embryonic stage 11, RNA in situ); (embryonic stage 12, RNA in situ)
- indra (indra): (embryonic stage 8, RNA in situ); (embryonic stage 12, RNA in situ); 4 more
- ND-SGDH: (embryonic stage 11, RNA in situ); (embryonic stage 7, RNA in situ); 4 more
- CG11076: (embryonic stage 12, RNA in situ); (embryonic stage 9, RNA in situ); 4 more
- CG9799: (embryonic stage 12, RNA in situ); (embryonic stage 7, RNA in situ); 4 more
- Dld: (embryonic stage 12, RNA in situ); (embryonic stage 11, RNA in situ)
- slmo: (embryonic stage 12, RNA in situ); (embryonic stage 11, RNA in situ)
- Hpf1: (embryonic stage 10, RNA in situ); (embryonic stage 9, RNA in situ)
- Sec22: (embryonic stage 12, RNA in situ); (embryonic stage 11, RNA in situ)
- mRpL19: (embryonic stage 12, RNA in situ); (embryonic stage 11, RNA in situ)
- eEF1delta: (embryonic stage 10, RNA in situ); (embryonic stage 9, RNA in situ); 2 more
- Ama: (embryonic stage 8, RNA in situ); (embryonic stage 12, RNA in situ); 4 more
- CG4679: (embryonic stage 12, RNA in situ); (embryonic stage 7, RNA in situ); 4 more
- CG18754: (embryonic stage 10, RNA in situ); (embryonic stage 9, RNA in situ)
- Dg: (embryonic stage 11, RNA in situ); (embryonic stage 12, RNA in situ)
- step: (embryonic stage 12, RNA in situ); (embryonic stage 9, RNA in situ); 4 more
- bic: (embryonic stage 11, RNA in situ); (embryonic stage 12, RNA in situ)
- Hibch: (embryonic stage 12, RNA in situ); (embryonic stage 11, RNA in situ)
- Gcna: (embryonic stage 8, RNA in situ); (embryonic stage 10, RNA in situ); 4 more
- tapas: (embryonic stage 11, RNA in situ); (embryonic stage 12, RNA in situ)
- CG11857: (embryonic stage 11, RNA in situ); (embryonic stage 9, RNA in situ); 2 more
- dbe: (embryonic stage 11, RNA in situ); (embryonic stage 7, RNA in situ); 4 more
- l(3)04053: (embryonic stage 9, RNA in situ); (embryonic stage 10, RNA in situ); 2 more
- miple2 (midkine and pleiotrophin 2): (embryonic stage 10, RNA in situ); (embryonic stage 11, RNA in situ); 4 more
- KdelR: (embryonic stage 11, RNA in situ); (embryonic stage 12, RNA in situ)
- kmr: (embryonic stage 10, RNA in situ); (embryonic stage 8, RNA in situ); 4 more
- Miox: (embryonic stage 12, RNA in situ); (embryonic stage 11, RNA in situ)
- Tre1: (embryonic stage 8, RNA in situ); (embryonic stage 9, RNA in situ); 4 more
- ND-B22: (embryonic stage 12, RNA in situ); (embryonic stage 11, RNA in situ)
- CG33144: (embryonic stage 11, RNA in situ); (embryonic stage 12, RNA in situ)
- GlcAT-P: (embryonic stage 7, RNA in situ); (embryonic stage 8, RNA in situ)
- peng: (embryonic stage 11, RNA in situ); (embryonic stage 9, RNA in situ); 4 more
- CG11755: (embryonic stage 7, RNA in situ); (embryonic stage 8, RNA in situ)
- cib: (embryonic stage 10, RNA in situ); (embryonic stage 7, RNA in situ); 2 more
- CG12592: (embryonic stage 12, RNA in situ); (embryonic stage 11, RNA in situ)
- prtp: (embryonic stage 11, RNA in situ); (embryonic stage 7, RNA in situ); 4 more
- Hand: (embryonic stage 11, RNA in situ) PMID:12424518
- mRpS14: (embryonic stage 9, RNA in situ); (embryonic stage 10, RNA in situ); 2 more
- Septin5: (embryonic stage 10, RNA in situ); (embryonic stage 7, RNA in situ); 2 more
- CG14207: (embryonic stage 9, RNA in situ); (embryonic stage 10, RNA in situ)
- MESR4: (embryonic stage 12, RNA in situ); (embryonic stage 11, RNA in situ)
- vig: (embryonic stage 11, RNA in situ); (embryonic stage 8, RNA in situ); 2 more
- ND-20: (embryonic stage 12, RNA in situ); (embryonic stage 11, RNA in situ)
- Nmd3: (embryonic stage 11, RNA in situ); (embryonic stage 10, RNA in situ); 2 more
- Lrch: (embryonic stage 9, RNA in situ); (embryonic stage 10, RNA in situ)
- sob: (embryonic stage 7, RNA in situ); (embryonic stage 8, RNA in situ)
- croc: (embryonic stage 12, RNA in situ); (embryonic stage 11, RNA in situ)
- CG8366: (embryonic stage 10, RNA in situ); (embryonic stage 7, RNA in situ); 2 more
- CG11134: (embryonic stage 11, RNA in situ); (embryonic stage 12, RNA in situ); 2 more
- CG3732: (embryonic stage 10, RNA in situ); (embryonic stage 9, RNA in situ); 2 more
- CG11164: (embryonic stage 8, RNA in situ); (embryonic stage 7, RNA in situ)
- CG32500: (embryonic stage 12, RNA in situ); (embryonic stage 11, RNA in situ)
- MICU1: (embryonic stage 10, RNA in situ); (embryonic stage 8, RNA in situ); 2 more
- Pcl: (embryonic stage 12, RNA in situ); (embryonic stage 11, RNA in situ)
- GstZ1: (embryonic stage 10, RNA in situ); (embryonic stage 7, RNA in situ); 2 more
- Him: (embryonic stage 9, RNA in situ); (embryonic stage 10, RNA in situ); 2 more
- TBC1D23: (embryonic stage 11, RNA in situ); (embryonic stage 12, RNA in situ)
- Cul1: (embryonic stage 7, RNA in situ); (embryonic stage 8, RNA in situ)
- Flacc: (embryonic stage 7, RNA in situ); (embryonic stage 8, RNA in situ); 2 more
- COX7B: (embryonic stage 10, RNA in situ); (embryonic stage 9, RNA in situ); 4 more
- Klp3A: (embryonic stage 7, RNA in situ); (embryonic stage 10, RNA in situ); 2 more
- CG8414: (embryonic stage 11, RNA in situ); (embryonic stage 9, RNA in situ); 2 more
- Ahcy: (embryonic stage 11, RNA in situ); (embryonic stage 12, RNA in situ); 2 more
- CG10479: (embryonic stage 11, RNA in situ); (embryonic stage 8, RNA in situ); 4 more
- anox: (embryonic stage 12, RNA in situ); (embryonic stage 11, RNA in situ)
- mars: (embryonic stage 9, RNA in situ); (embryonic stage 10, RNA in situ)
- sbb: (embryonic stage 10, RNA in situ); (embryonic stage 9, RNA in situ); 2 more
- dpn: (embryonic stage 8, RNA in situ); (embryonic stage 7, RNA in situ)
- ry: (embryonic stage 7, RNA in situ); (embryonic stage 9, RNA in situ); 2 more
- CG3927: (embryonic stage 10, RNA in situ); (embryonic stage 8, RNA in situ); 2 more
- pths: (embryonic stage 9, RNA in situ); (embryonic stage 10, RNA in situ); 2 more
- HBS1: (embryonic stage 10, RNA in situ); (embryonic stage 8, RNA in situ); 2 more
- CG9300: (embryonic stage 11, RNA in situ); (embryonic stage 12, RNA in situ)
- gukh: (embryonic stage 7, RNA in situ); (embryonic stage 12, RNA in situ); 4 more
